thrombophilia due to activated protein C resistance
Mus musculus, Alliance of Genome Resources disease annotations

A thrombophilia characterized by resistance of F5 to cleavage and inactivation and increased tendency for thrombosis that has material basis in heterozygous mutation in F5 on chromosome 1q24.2.

Identifier: DOID:0111902
Synonyms: activated protein C resistance; APC resistance; Apc Resistance, Leiden Type; Factor V Leiden Thrombophilia; Hereditary Resistance To Activated Protein C; PCCF DEFICIENCY
Parent terms: is a autosomal dominant disease; is a thrombophilia; is a Inherited Blood Coagulation Disease; is a Coagulation Protein Disorders
Evidence codes: IEA electronic annotation

Associated genes (2):
- F5 (coagulation factor V): implicated via orthology, IEA based on F5 (Hsa)
- Proc (protein C): implicated via orthology, IEA based on PROC (Hsa)
